Disease: Septicemia
Species: Homo sapiens
Database: DisGeNET, all sources
UMLS: C0036690
Class: Disease or Syndrome

Score 0.3 or more (24):
- ADM (adrenomedullin)
- ANGPT1 (angiopoietin 1)
- CASP3 (caspase 3)
- CSF3 (colony stimulating factor 3)
- HMGB1 (high mobility group box 1)
- IFNG (interferon gamma)
- IL10 (interleukin 10)
- NOS2 (nitric oxide synthase 2)
- PROC (protein C, inactivator of coagulation factors Va and VIIIa)
- TLR4 (toll like receptor 4)
- TNF (tumor necrosis factor)
- LTA (lymphotoxin alpha)
- LBP (lipopolysaccharide binding protein)
- MAPK1 (mitogen-activated protein kinase 1)
- MMP9 (matrix metallopeptidase 9)
- NOS3 (nitric oxide synthase 3)
- TGFB1 (transforming growth factor beta 1)
- TGFBI (transforming growth factor beta induced)
- CXCR2 (C-X-C motif chemokine receptor 2)
- MIF (macrophage migration inhibitory factor)
- ADORA2A (adenosine A2a receptor)
- ADORA2B (adenosine A2b receptor)
- IFNA2 (interferon alpha 2)
- MAPK3 (mitogen-activated protein kinase 3)

Score 0.1 to 0.3 (52):
- AGER (advanced glycosylation end-product specific receptor)
- ALB (albumin)
- ANGPT2 (angiopoietin 2)
- XIAP (X-linked inhibitor of apoptosis)
- BCL2 (BCL2 apoptosis regulator)
- CALCA (calcitonin related polypeptide alpha)
- CALML3 (calmodulin like 3)
- CASP1 (caspase 1)
- CD14 (CD14 molecule)
- CRP (C-reactive protein)
- F3 (coagulation factor III, tissue factor)
- FCGR1A (Fc gamma receptor Ia)
- HIF1A (hypoxia inducible factor 1 subunit alpha)
- HMOX1 (heme oxygenase 1)
- IL1A (interleukin 1 alpha)
- IL1B (interleukin 1 beta)
- IL1RN (interleukin 1 receptor antagonist)
- IL6 (interleukin 6)
- CXCL8 (C-X-C motif chemokine ligand 8)
- IL17A (interleukin 17A)
- IL18 (interleukin 18)
- LCN2 (lipocalin 2)
- MBL2 (mannose binding lectin 2)
- MPO (myeloperoxidase)
- MYD88 (MYD88 innate immune signal transduction adaptor)
- NFE2L2 (NFE2 like bZIP transcription factor 2)
- GNE (glucosamine (UDP-N-acetyl)-2-epimerase/N-acetylmannosamine kinase)
- SERPINE1 (serpin family E member 1)
- PDCD1 (programmed cell death 1)
- PIK3CD (phosphatidylinositol-4,5-bisphosphate 3-kinase catalytic subunit delta)
- PIK3CG (phosphatidylinositol-4,5-bisphosphate 3-kinase catalytic subunit gamma)
- PTX3 (pentraxin 3)
- CCL2 (C-C motif chemokine ligand 2)
- STAT3 (signal transducer and activator of transcription 3)
- ELOVL4 (ELOVL fatty acid elongase 4)
- TEK (TEK receptor tyrosine kinase)
- THBD (thrombomodulin)
- TLR2 (toll like receptor 2)
- UROD (uroporphyrinogen decarboxylase)
- CSRP3 (cysteine and glycine rich protein 3)
- ADAMTS13 (ADAM metallopeptidase with thrombospondin type 1 motif 13)
- COTL1 (coactosin like F-actin binding protein 1)
- SIRT1 (sirtuin 1)
- CD274 (CD274 molecule)
- TLR9 (toll like receptor 9)
- TREM1 (triggering receptor expressed on myeloid cells 1)
- IL33 (interleukin 33)
- NLRP3 (NLR family pyrin domain containing 3)
- PCSK9 (proprotein convertase subtilisin/kexin type 9)
- BTBD8 (BTB domain containing 8)
- MIR146A (microRNA 146a)
- MIR21 (microRNA 21)

Score below 0.1, mostly text-mined (1209):
ACTB, C5AR1, CIRBP, GPT, ICAM1, ITGAM, PIK3CA, PIK3CB, VWF, GSDMD, ACE, SEPTIN1, GABPA, MAPK8, XRN1, NOD2, MIR155, AQP5, AVP, AZU1, CD86, F5, CFH, IL4, P2RX7,
PPARG, PRKAA1, PRKAA2, ROS1, S100A8, SDC1, TLR1, VEGFA, RETN, COPD, MALAT1, MIR223, BCHE, VPS51, CAV1, ENTPD1, CSF2, F2, F2R, HLA-DRA, HP, HRG, IFNA1, IFNA13, IL7,
ITGB2, NFKB1, PRKAB1, PTGS2, S100A9, SELE, SMPD1, TNFRSF1A, WNT5A, CD163, PROCR, HPSE, IL17D, AKT1, ALK, APRT, C5, CASP4, CD69, CTLA4, DECR1, MTOR, NR3C1, IFNB1, IL2RA,
IRAK1, ISG20, MFAP1, MFGE8, MMP8, MYLK, PLA2G2A, REG1A, RELA, SFTPD, SPP1, TLR3, TXN, UCP2, VCAM1, KL, ADIPOQ, GDF15, RIPK3, IRAK3, PADI4, LY96, MYDGF, HAMP, IL27,
NEAT1, MIR150, MIR23B, ACHE, ADAM10, AHSG, AMBP, APOA1, BDNF, CFB, CAMP, CEBPB, CRK, MAPK14, CYBB, EDN1, EGF, FCGR3A, GAS6, GCG, CXCL1, GSN, HSPA4, IL2, LEP,
MEFV, PC, PDE4B, PON1, S100B, SAA1, SELP, SYT1, THPO, CXCR4, EOS, AIMP2, GRAP2, AHSA1, SIRT2, SIRT3, RNF19A, POLDIP2, IL22, MBL3P, SIRT6, TRPM7, GORASP1, WNK1, TIRAP,
MIR122, MIR126, MIR143, CCR2, ADAR, FAS, AQP1, SERPINC1, ATP2A2, ATP5F1A, BAX, BPI, CARS1, CAT, CD19, CD80, CETP, CHI3L1, CST3, CTH, DPYD, DPYS, S1PR3, ELANE, EZH2,
FASN, FCGR3B, FOXM1, FOS, FOSB, GJA1, CXCL2, GZMB, HOXD13, HSPD1, IGF1, IDO1, JAK2, JUN, JUNB, JUND, LGALS3, NR3C2, MMP1, MT-CO2, NDUFA2, NOS1, PLA2G1B, PLAU, PLD1,
PLG, PTEN, PTH, RPS6KB1, S100A1, SAA2, CXCL12, SETMAR, SLC2A1, SOAT1, ABCC8, TAC1, TAT, TFPI, TM7SF2, TNNI3, SCGB1A1, VDR, VIP, LAT2, PPM1D, BECN1, TNFRSF6B, NR1I2, APLN,
SPHK1, PPIG, PPP6R2, HDAC6, NAMPT, PPARGC1A, PLA2G15, PANX1, C5AR2, FOXP3, GP6, TLR7, SMOX, ATG16L1, PPP6R3, ACSS2, CD177, SEMA6A, PINK1, SLC52A2, PDCD1LG2, KAT8, MINDY4, ACCS, HAVCR2,
ABCC11, PWAR1, BTLA, RTL1, MIR142, MIR145, MIR25, MIR26B, HOTAIR, LOC100505909, MTCO2P12, LINC02605, GRK2, ALDH2, ALPL, AQP3, ARG1, ARSA, B2M, BAAT, BRCA1, C3AR1, CASP9, CBS, CCK,
CD5L, CD22, CD38, CD40LG, CD59, CD74, CHRNA4, CHRNA7, CNR2, COX8A, CRH, SLC25A10, CTNND1, CTSB, DNMT1, TSC22D3, DUSP1, EDNRA, ERN1, EWSR1, F2RL1, FCAR, FCGR2A, FCGR2B, FER,
FOXO1, FN1, FPR2, G6PD, GAPDH, GC, GFAP, GH1, GIP, GJA5, GLP1R, GTF2H1, GTS, HDLBP, NR4A1, HSPA1A, HSPA1B, HSP90AA1, TNC, IL3, IL5, CXCR1, IL13, IL15, CXCL10,
ITGAL, ITGB1, KNG1, LAG3, LDLR, LTF, SMAD2, MB, MMP13, MRC1, MYC, NOTCH1, TNFRSF11B, ORM1, P2RX4, P2RY1, PRKN, PENK, PF4, PFKFB3, PKM, PLAT, PLAUR, POMC, PPARA,
PPARD, PRKCA, PRKCB, EIF2AK2, PTMA, PTMAP4, RAC1, MOK, RAG1, PRPH2, RELB, RPL17, CCL1, SELENOP, SNCA, SOD2, SSRP1, SYP, ADAM17, TACR1, TFAM, TGFBR2, TIMP1, TLR5, TMSB4X,
TP53, TRPM2, TST, VIM, VLDLR, TRPV1, SLBP, PLA2G6, PLA2G10, APOL1, SOCS1, MBTPS1, TNFSF13, SQSTM1, SOCS3, FCMR, MSC, CLOCK, KEAP1, SPATA2, MFN2, DNM1L, STAM2, KLF2, FST,
KHDRBS1, MASP2, PARK7, KDM6B, STAB1, SIRT5, TNFRSF13B, SLC39A14, DDAH2, NUP62, QPCT, HAVCR1, IL37, SETD2, HEBP1, IRAK4, DCTN4, CLEC1B, TNFRSF12A, IL23A, MEG3, APOM, ACE2, TRPV4, PAGR1,
MUL1, MAP1LC3B, GPR174, HSH2D, TSLP, CHRFAM7A, HSPA12B, TAGAP, TRIM69, TICAM1, CBLL2, MIF-AS1, HCAR2, MIR125A, MIR15A, MIR17, MIR182, MIR193B, NCF1, MIR608, C20orf181, LINC01672, OCLN, CASP12, RPL17-C18orf32,
EMSLR, RN7SL263P, A2M, ABCF1, ABO, ACAT1, ACR, ACP3, ACTA1, PARP1, ADRA1A, ADRA2B, ADRB2, ADRB3, AFA, AFP, JAG1, AGT, AGTR1, AGTR2, AIF1, AKR1B1, ALOX12, ALOX15, AMH,
AMPD1, AOAH, APC, APOB, APOC1, AQP8, APOH, FASLG, AQP2, AQP4, AQP9, ARRB2, ASS1, ATF3, ATP1A3, ATP2A1, BCKDHA, CCND1, BCL6, PRDM1, BLVRA, BRS3, BTK, BUB1, BYSL,
TSPO, SERPING1, CALR, CASP5, CASP8, CD3D, CD247, CD27, CD28, CD34, CD40, CD44, CDH5, CDK9, CDKN1C, CETN1, CGA, CHIT1, CHRM3, CISH, CCR5, ACKR2, CNR1, COMP, MAP3K8,
COX5B, CP, CPB1, CPN1, CR1, CREB1, CREBBP, CRIP2, CRMP1, CS, CSE1L, CSRP2, CSTB, CCN2, CTSG, CTSZ, CX3CR1, CYP1A2, CYP2C8, ECI1, DCR, DDT, DEFA1, DHCR24, NQO1,
DIO1, DLD, DNASE1, DPEP1, SLC26A3, RCAN1, DUSP3, DUSP6, EDA, S1PR1, EDNRB, EGR1, EPHA2, EIF4EBP1, ELAVL2, MARK2, ENG, EPHB2, EPO, ERBB4, ESRRB, ETS2, EXTL3, F8, F9,
F10, F13A1, FABP4, FABP3, ACSL1, ACSL4, PTK2B, FCN1, FCN2, FGFR1, FH, FOXO3, FLI1, FLII, FLNA, FOSL2, FPR1, FSHMD1A, FTH1, GAST, FUT4, ACKR1, GALNS, GATA3, GBP2,
GDNF, GEM, GJA4, GLUL, GPR15, GPR18, GPR42, GRK5, GPX3, GPX4, GRIN1, GRIN2A, GRIN2B, GRP, GRPR, GSK3B, GSR, GZMK, HABP2, HCRT, HDAC2, NRG1, HLA-B, HMGCR, HMGA1,
TLX2, HPRT1, HSD11B2, HSPA5, HSPB1, HSPE1, IAPP, IFI27, IFN1@, IFNAR1, IFNAR2, IGFBP6, IGFBP7, CCN1, IGHG3, IL3RA, IL6ST, IL7R, IL9, IL10RA, IL12RB1, IREB2, IRF1, IRF3, IRF6,
ITGA2B, ITGA3, ITGAX, ITGB3, ITGB4, ITGB5, ITPR3, KCNJ5, KCNJ8, KCNMA1, KDR, KIR3DL1, KIR3DS1, KLKB1, KLRC1, KPNA1, TNPO1, KRT18, LAMP1, LAMC2, LIPE, LPA, LRPAP1, CYP4F3, LY6E,
LYZ, SMAD3, MAS1, MAT1A, MC1R, MCL1, CD46, MDK, MDM2, ATXN3, MMP2, MMP3, MMP14, MMP16, MPST, MPZ, MSMB, MSN, MST1, MT2A, MT-CO1, MTHFR, MTTP, MUC2, NCAM1,
NDUFS3, NEDD4, NFATC3, NFE2, NHS, NID1, NPHS1, NPPB, NPPC, NPR3, YBX1, NT5E, NTS, NR4A2, P2RX1, P2RX3, P2RX5, P2RY2, P2RY11, PAEP, PRDX1, PAWR, PBX3, PCSK1, CDK16,
PDE4D, POLA1, SERPINF1, ABCB1, SERPINA1, PIN1, PITX3, PKD1, PLA2G4A, PLCG1, PLTP, PLXNB1, PNOC, POR, POU2F1, PPIA, PPP1R1A, PTPA, PRF1, PRH1, PRH2, PRKACG, PRKCD, MAP2K3, PSPN,
PROS1, MASP1, PSAP, PSMD10, PSPH, PTPN1, PTPN11, PTPRC, PVR, PVT1, RAB1A, KDM5A, RBP4, OPN1LW, REL, REN, RFC1, RNASE1, RPL4, RPL9, RPS6KA3, RRBP1, RYR1, RYR2, S100A12,
ATXN7, SCN1A, SCN10A, CCL4, SEA, SELL, SFRP1, SFTPB, ITSN1, SLC2A4, SLC5A1, SLC5A2, SLC5A4, SLC7A2, SLC15A1, SLC16A2, SLC22A1, SLPI, SMS, SOX10, SPN, SPOCK1, SST, SSTR1, SSTR4,
ST2, SULT1E1, STXBP3, TAPBP, TCF21, TRBV20OR9-2, PRDX2, TEAD4, TERF2, TERT, TFDP1, TFRC, TH, THBS1, TIMP2, CLDN5, TOP1, TOP2A, HSP90B1, TRAF6, HSP90B2P, TSC2, TYK2, UBA1, UCHL1,
UCP1, UPP1, UQCRFS1, UTRN, UVRAG, VTN, XBP1, XPO1, YY1, YWHAZ, ZAP70, ZFP36, DNALI1, IL1R2, SCG2, NELFE, PLA2G7, TFPI2, GLRA3, HMGA2, TAM, H4C9, FZD4, H4C1, H4C4,
H4C6, H4C12, H4C11, H4C3, H4C8, H4C2, H4C5, H4C13, H4C14, ULK1, ST11, CAMK1, LGR5, MAPKAPK5, DENR, EIF3B, MARCO, TNK1, RIPK1, CRADD, TNFSF10, ADAM15, RAB11A, TNFRSF11A, IL18RAP,
NRP1, CFLAR, PROM1, ARHGEF7, MBD2, WASL, F2RL3, MAP3K14, NMI, P2RX6, PCSK7, LPAR2, XPR1, IL32, GPR55, S1PR2, KLF4, TMPRSS11D, NTN1, GSTO1, PICK1, ATG5, TBPL1, GOSR1, CIRSR,
BCAR1, HDAC4, GIT2, FARP2, TLK1, NR1I3, NR1H4, HDAC5, BCL2L10, SMC4, NR1H3, EDIL3, RASGRP1, LRPPRC, BCAP31, EBI3, PSME3, MPHOSPH6, CALCRL, PRG4, RIDA, RAMP2, RAMP1, SIGMAR1, LILRB2,
TLR6, TRIM22, MICU1, NOD1, DLC1, UBAC1, SLC9A6, SYNCRIP, KAT5, ATG7, ANP32B, OLFM4, TXNIP, PDPN, CAMKK2, CXCR6, CTCF, TNFSF13B, TRAF3IP2, HCST, RALBP1, PRDX3, SDS, IL24, LILRB3,
ESM1, CORO1A, ACKR5, STK38, MGLL, PUF60, AAK1, CILK1, NLRP1, P2RX2, SARM1, ABRAXAS2, RRS1, SULF1, NBEAL2, LPAR3, DDAH1, DAPK2, CD2AP, SH3BP4, CADM1, IL17RA, GCA, TNFAIP8, ARIH1,
SUMF2, SPATS2L, SETBP1, SENP6, FBXO3, FGF21, FOXD3, ACAD8, NOX1, BBC3, NAAA, IL36A, SIGLEC9, IL17C, PDCD4, SGSM3, IGHV1-69, DLL1, HIPK2, SENP1, IL19, ADGRE2, TAX1BP3, NOX4, AK3,
SOST, TMED5, ASCC1, GLRX2, RMDN1, SDF4, ZNF580, PLEKHO1, HSPA14, CRBN, TLR8, SLC25A37, PLAC8, ISYNA1, GDE1, SUFU, CYTL1, MIEF1, TOLLIP, EGLN1, UGT1A1, TRPM4, DYM, TENT5C, TUG1,
ANO1, RMDN3, SPTLC3, SYBU, IFT122, IL26, ADCY10, SELENOS, HDAC8, PBK, TRPV5, PPAN, DUSP22, FAM20C, ACKR3, AGTRAP, PNPLA2, ZNFX1, MTA3, RPTOR, CFAP97, NLRC4, IL21, LGR6, GAS5,
SLC39A8, TINAGL1, ZDHHC6, CLEC7A, CDK15, MARCKSL1, AACS, COLEC11, MAPKAP1, LILRA6, EFHD2, MMEL1, CORO7, NLRX1, EHMT1, ADM2, TNIP3, ZC3H12A, WDR26, COL18A1, VOPP1, JAM3, CRISPLD2, TCHP, SYVN1,
IL38, MFSD2A, SYS1, MYLK3, TIMD4, G6PC3, NAPRT, PPP1R14A, PRRT2, CMTM7, C1QTNF1, C1QTNF3, FBXO32, TNFRSF13C, IL22RA2, SLC18B1, MRGPRX3, MRGPRX4, SLC16A10, LRRK2, H4C16, MTFMT, CD300LB, TIPE1, GPR151,
MAGEC3, FUNDC1, BPIFA2, CTCFL, RSS, OR2AG1, PTGR2, IL34, CD300LF, IL23R, PLB1, RMDN2, MARCHF10, OXER1, SGMS2, MCEMP1, NRK, GPRC6A, IPMK, MRGPRX1, OR10A4, CLEC4D, STING1, TREML1, COL6A4P1,
IRGM, PWAR4, NDUFS7, ASPG, IL31, MIR130B, MIR140, MIR141, MIR148A, MIR152, MIR181A2, MIR184, MIR187, MIR191, MIR199B, MIR19A, MIR200A, MIR210, MIR211, MIR216A, MIR23A, MIR27A, MIR27B, MIR29A, MIR29B1,
MIR29B2, MIR30A, MIR30E, MIR31, MIR34A, MIR7-1, MIR7-2, MIR7-3, MIR98, VN1R17P, ZFAS1, GPR166P, MIR335, MIR346, MIR370, LNCR1, MIR375, H4C15, HNP1, MIR146B, MIR494, MIR495, MIR499A, MIR505, MIR483,
UCA1, SFTPA1, PPAN-P2RY11, MIR590, DEFA1B, HULC, SFTPA2, ACOD1, TLX1NB, CDKN2B-AS1, ZGLP1, MIR300, MIR874, MIR297, CD24, MIR1260A, MIR3165, TMX2-CTNND1, P2RX5-TAX1BP3, MIR4772, PGR-AS1, MIR6835, MIR7110, THRIL, LOC102724560,
LOC102725035, ERICD, NKILA, LARP1BP2, RNU6-392P, LOC107987462, H3P24, H3P47, H3P40
